normal onset of mitotic anaphase B
Schizosaccharomyces pombe, PomBase single-locus phenotype annotations

A cellular process phenotype in which mitotic anaphase begins at the normal (i.e. indistinguishable from wild type) time relative to other cell cycle events.

Identifier: FYPO:0008090
Parent terms: is a normal cellular process

Genes whose perturbation gives this phenotype (2):
- myo2 (myosin II heavy chain myo2): myo2-E1 (amino_acid_mutation, Not assayed or wild type, microscopy) PMID:37158439
- fic1 (contractile ring-membrane anchor Fic1): fic1delta (deletion, microscopy) PMID:37158439; fic1-2D (amino_acid_mutation, Not assayed or wild type, microscopy) PMID:37158439; fic1-2A (amino_acid_mutation, Not assayed or wild type, microscopy) PMID:37158439
